# TASELISIB

Organism: Homo sapiens
Source: Probes & Drugs

Targets (11):
- PIK3CB (phosphatidylinositol-4,5-bisphosphate 3-kinase catalytic subunit beta): inhibitor; biochemical pActivity 7.66; cellular pActivity 8.4
- PIK3CD (phosphatidylinositol-4,5-bisphosphate 3-kinase catalytic subunit delta): inhibitor; biochemical pActivity 9.89; cellular pActivity 8.4
- PIK3R5 (phosphoinositide-3-kinase regulatory subunit 5): inhibitor; drug target
- PIK3CA (phosphatidylinositol-4,5-bisphosphate 3-kinase catalytic subunit alpha): inhibitor, modulator; biochemical pActivity 9.8; cellular pActivity 8.01
- PIK3CG (phosphatidylinositol-4,5-bisphosphate 3-kinase catalytic subunit gamma): inhibitor; biochemical pActivity 8.93; cellular pActivity 8.4
- PIK3R1 (phosphoinositide-3-kinase regulatory subunit 1): biochemical pActivity 8.84
- PIK3C3 (phosphatidylinositol 3-kinase catalytic subunit type 3): biochemical pActivity 6.43
- PIK3R3 (phosphoinositide-3-kinase regulatory subunit 3): inhibitor; drug target
- PIK3R2 (phosphoinositide-3-kinase regulatory subunit 2): biochemical pActivity 7.28
- MTOR (mechanistic target of rapamycin kinase): biochemical pActivity 5.92
- PIK3C2B (phosphatidylinositol-4-phosphate 3-kinase catalytic subunit type 2 beta): biochemical pActivity 6.54
